Set: antigen processing and presentation of exogenous peptide antigen
Species: Homo sapiens
Database: Harmonizome dataset GO Biological Process Annotations
Description: The process in which an antigen-presenting cell expresses a peptide antigen of exogenous origin on its cell surface in association with an MHC protein complex. The peptide is typically a fragment of a larger exogenous protein which has been degraded within the cell. (Gene Ontology, GO_0002478)
Link: http://amigo.geneontology.org/amigo/term/GO:0002478
Set type: biological process
Association: gene-biological process associations from curated gene annotations
Measurement: association by literature curation

Genes (165):
ABCB5, ACTR1A, ACTR1B, AP1B1, AP1G1, AP1M1, AP1M2, AP1S1, AP1S2, AP1S3, AP2A1, AP2A2, AP2B1, AP2M1, AP2S1, ARF1, B2M, CALR, CANX, CD207, CD36, CD74, CENPE, CLTA, CLTC,
CTSD, CTSE, CTSF, CTSL, CTSS, CTSV, CYBA, CYBB, DCTN1, DCTN2, DCTN3, DCTN4, DCTN5, DCTN6, DNM2, DYNC1H1, DYNC1I1, DYNC1I2, DYNC1LI2, DYNC2H1, DYNC2LI1, DYNLL1, DYNLL2, FCER1G, FCGR1A,
FCGR1BP, HLA-DMB, HLA-DOA, HLA-DOB, HLA-DPA1, HLA-DPB1, HLA-DQA2, HLA-DQB1, HLA-DQB2, HLA-DRA, HLA-DRB1, HLA-DRB3, HLA-DRB4, HLA-DRB5, HLA-E, HLA-F, HLA-G, IFI30, ITGAV, ITGB5, KIF11, KIF15, KIF18A, KIF22, KIF23,
KIF26A, KIF2A, KIF2B, KIF2C, KIF3A, KIF3B, KIF3C, KIF4A, KIF4B, KIF5A, KIFAP3, KLC1, KLC2, LGMN, LNPEP, NCF1, NCF2, NCF4, OSBPL1A, PDIA3, PSMA1, PSMA2, PSMA3, PSMA4, PSMA5,
PSMA6, PSMA7, PSMA8, PSMB1, PSMB10, PSMB11, PSMB2, PSMB3, PSMB4, PSMB5, PSMB6, PSMB7, PSMB8, PSMB9, PSMC1, PSMC2, PSMC3, PSMC4, PSMC5, PSMC6, PSMD1, PSMD10, PSMD11, PSMD12, PSMD13,
PSMD14, PSMD2, PSMD3, PSMD4, PSMD5, PSMD6, PSMD7, PSMD8, PSMD9, PSME1, PSME2, PSME3, PSME4, PSMF1, RAB7A, RACGAP1, RILP, RPS27A, SAR1B, SEC13, SEC23A, SEC24A, SEC24B, SEC24C, SEC24D,
SEC31A, SEC61A1, SEC61A2, SEC61B, SEC61G, SH3GL2, SPTBN2, TAP1, TAP2, TAPBP, TRAF6, UBA52, UBB, UBC, UNC93B1
